# Motor Activity

Organism: Homo sapiens
Source: Enrichr library PhenGenI Association 2021
Set type: genes mapped to variants associated with a trait
Resource: https://www.ncbi.nlm.nih.gov/gap/phegeni

Genes (89):
- AAR2 (AAR2 splicing factor)
- ABCC9 (ATP binding cassette subfamily C member 9)
- ANO2 (anoctamin 2)
- ARAP2 (ArfGAP with RhoGAP domain, ankyrin repeat and PH domain 2)
- ASPRV1 (aspartic peptidase retroviral like 1)
- CCDC27 (coiled-coil domain containing 27)
- CCT7P2 (chaperonin containing TCP1 subunit 7 pseudogene 2)
- CNTN5 (contactin 5)
- CRYBG2 (crystallin beta-gamma domain containing 2)
- CSMD1 (CUB and Sushi multiple domains 1)
- CTCFL (CCCTC-binding factor like)
- DBX1 (developing brain homeobox 1)
- DLGAP4 (DLG associated protein 4)
- DOK5 (docking protein 5)
- E2F3 (E2F transcription factor 3)
- ELOCP3 (elongin C pseudogene 3)
- ESR1 (estrogen receptor 1)
- EXTL2P1 (exostosin like glycosyltransferase 2 pseudogene 1)
- FARP1 (FERM, ARH/RhoGEF and pleckstrin domain protein 1)
- FBXO47 (F-box protein 47)
- FGFRL1 (fibroblast growth factor receptor like 1)
- FTH1P5 (ferritin heavy chain 1 pseudogene 5)
- GLCCI1 (glucocorticoid induced 1)
- GPC5 (glypican 5)
- HDAC9 (histone deacetylase 9)
- HMGB1P1 (high mobility group box 1 pseudogene 1)
- HPD (4-hydroxyphenylpyruvate dioxygenase)
- HSP90AB7P (heat shock protein 90 alpha family class B member 7, pseudogene)
- HTATIP2 (HIV-1 Tat interactive protein 2)
- KLHL29 (kelch like family member 29)
- LINC00290 (long independently transcribed non-coding RNA 290)
- LINC00457 (long independently transcribed non-coding RNA 457)
- LINC00917 (long independently transcribed non-coding RNA 917)
- LIPG (lipase G, endothelial type)
- LNPK (lunapark, ER junction formation factor)
- LOC100129620
- LOC101927460
- LOC101928387 (uncharacterized LOC101928387)
- LOC101929551 (uncharacterized LOC101929551)
- LOC90768
- LRRC7 (leucine rich repeat containing 7)
- MAGI2 (membrane associated guanylate kinase, WW and PDZ domain containing 2)
- MANCR (mitotically associated long non coding RNA)
- MBOAT1 (membrane bound glycerophospholipid O-acyltransferase 1)
- MIR4668 (microRNA 4668)
- MIR4785 (microRNA 4785)
- MTND2P8 (MT-ND2 pseudogene 8)
- MTND3P4 (MT-ND3 pseudogene 4)
- MXD1 (MAX dimerization protein 1)
- NIPBL (NIPBL cohesin loading factor)
- NLRP8 (NLR family pyrin domain containing 8)
- OR2A5 (olfactory receptor family 2 subfamily A member 5)
- OR6B1 (olfactory receptor family 6 subfamily B member 1)
- PABPC1P11 (poly(A) binding protein cytoplasmic 1 pseudogene 11)
- PCF11 (PCF11 cleavage and polyadenylation factor subunit)
- PENK (proenkephalin)
- PFDN4 (prefoldin subunit 4)
- PIP4K2A (phosphatidylinositol-5-phosphate 4-kinase type 2 alpha)
- PLEKHG1 (pleckstrin homology and RhoGEF domain containing G1)
- POLD2P1 (DNA polymerase delta 2, accessory subunit pseudogene 1)
- PPP3R2 (protein phosphatase 3 regulatory subunit B, beta)
- PSAT1 (phosphoserine aminotransferase 1)
- PUS7P1 (pseudouridylate synthase 7 pseudogene 1)
- RBBP6 (RB binding protein 6, ubiquitin ligase)
- RNA5SP347 (RNA, 5S ribosomal pseudogene 347)
- RNA5SP87 (RNA, 5S ribosomal pseudogene 87)
- RNF212 (ring finger protein 212)
- RNFT2 (ring finger protein, transmembrane 2)
- RNU7-2P (RNA, U7 small nuclear 2 pseudogene)
- RPL17P37 (ribosomal protein L17 pseudogene 37)
- RPL23AP51 (ribosomal protein L23a pseudogene 51)
- RPL6P5 (ribosomal protein L6 pseudogene 5)
- RPL7P33 (ribosomal protein L7 pseudogene 33)
- RPS15AP20 (ribosomal protein S15a pseudogene 20)
- SAMD4B (sterile alpha motif domain containing 4B)
- SDR16C6P (short chain dehydrogenase/reductase family 16C member 6, pseudogene)
- SEC63P2 (SEC63 homolog, protein translocation regulator pseudogene 2)
- SETD1B (SET domain containing 1B, histone lysine methyltransferase)
- SMUG1P1 (single-strand-selective monofunctional uracil-DNA glycosylase 1 pseudogene 1)
- SRSF10 (serine and arginine rich splicing factor 10)
- SS18 (SS18 subunit of BAF chromatin remodeling complex)
- SUDS3 (SIN3A corepressor complex component SDS3)
- SUSD1 (sushi domain containing 1)
- TANK (TRAF family member associated NFKB activator)
- TLR4 (toll like receptor 4)
- TPT1P9 (TPT1 pseudogene 9)
- TTC39B (tetratricopeptide repeat domain 39B)
- VDAC1P12 (voltage dependent anion channel 1 pseudogene 12)
- ZNF521 (zinc finger protein 521)
